Organism: Caenorhabditis elegans
Source: WormEnrichr library GO Molecular Function AutoRIF
Set type: genes linked to the term through PubMed papers that mention both

Genes (47):
- ain-1 (ALG-1 INteracting protein)
- ain-2 (ALG-1)
- alg-1 (Protein argonaute-1)
- ape-1 (Apoptotic enhancer 1 protein)
- apn-1 (Apurinic-apyrimidinic endonuclease)
- baf-1 (Barrier-to-autointegration factor 1)
- ced-3 (Cell death protein 3 subunit p17)
- cep-1 (Transcription factor cep-1)
- cgh-1 (ATP-dependent RNA helicase cgh-1)
- cog-1 (Homeobox domain-containing protein)
- cps-6 (Endonuclease G, mitochondrial)
- crn-1 (Flap endonuclease 1)
- crn-4 (3'-5' exonuclease crn-4)
- crn-6 (Cell death-related nuclease 6)
- crn-7 (Cell-death-related nuclease 7)
- daf-16 (Forkhead box protein O)
- daf-2 (Insulin-like receptor subunit beta;Protein kinase domain-containing protein;receptor protein-tyrosine kinase)
- dcs-1 (5'-(N(7)-methyl 5'-triphosphoguanosine)-;m7GpppX diphosphatase)
- eef-1A.2 (Elongation factor 1-alpha)
- emr-1 (Emerin homolog 1)
- ergo-1 (Piwi domain-containing protein;Piwi-like protein ergo-1)
- exo-3 (DNA-(apurinic or apyrimidinic site) endonuclease;exodeoxyribonuclease III)
- fbf-1 (Fem-3 mRNA-binding factor 1)
- gfl-1 (YEATS domain-containing protein)
- hbl-1 (C2H2-type domain-containing protein;Hunchback-like protein)
- henn-1 (Small RNA 2'-O-methyltransferase)
- him-18 (SAP domain-containing protein)
- hrde-1 (Argonaute protein hrde-1)
- lem-2 (LEM protein 2)
- lem-3 (Ankyrin repeat and LEM domain-containing protein 1 homolog)
- let-60 (Ras protein let-60)
- lin-14 (Protein lin-14)
- lin-46 (MoeA N-terminal and linker domain-containing protein)
- mes-4 (Histone-lysine N-methyltransferase mes-4)
- nhl-2 (B box-type domain-containing protein)
- nth-1 (Endonuclease III homolog)
- nuc-1 (Deoxyribonuclease-2)
- pash-1 (DRBM domain-containing protein)
- rde-1 (Piwi domain-containing protein)
- rde-4 (DRBM domain-containing protein)
- rde-8 (RNase NYN domain-containing protein)
- rrf-1 (RNA-directed RNA polymerase)
- sdn-1 (Syndecan;putative syndecan)
- sqst-1 (ZZ-type domain-containing protein)
- trx-2 (Thioredoxin;putative thioredoxin-2)
- wah-1 (Pyr_redox_2 domain-containing protein)
- xrn-1 (5'-3' exoribonuclease 1)

Gene list: endonuclease activity (GO:0004519)
